# deoxyuridine phosphorylase activity

Organism: Mus musculus
Source: Gene Ontology annotations
Aspect: molecular function
Evidence codes: IDA direct assay; IEA electronic annotation; ISO sequence orthology; ISS sequence or structural similarity

Catalysis of the reaction: 2'-deoxyuridine + phosphate = 2-deoxy-alpha-D-ribose 1-phosphate + uracil.

Genes annotated directly (2):
- Upp1 (uridine phosphorylase 1): enables, IDA (part of dUMP catabolic process; occurs in cytosol) PMID:14154460; IDA (part of dCMP catabolic process) PMID:7744869; IEA
- Upp2 (uridine phosphorylase 2): enables, ISS; IEA; ISO (part of dCMP catabolic process) PMID:12849978

Identifier: GO:0047847
Parent terms: is a pyrimidine-nucleoside phosphorylase activity
